Organism: Homo sapiens
Source: ChEA3 tissue library, skin
Content: genes co-expressed with the factor in samples of this tissue

Co-expressed genes (300):
SZT2 NOPCHAP1 KIAA1328 ZNF471 FGF13 KYNU CLN5 CFLAR HLA-DQA1 FAM228B KLRD1 FAM241A RPAP2 TCAF2 REL ALPK1 INTU ATP10B ADAM32 SHISA9 ABCC9 CFAP69 HELB WDPCP ATP9B
PCDHA4 MTRFR CCDC125 PARP15 DDHD1 TPH2 FBXO15 ZC3H11D FRK ASB3 ZNF670-ZNF695 TIGD1 OPHN1 SFT2D2 ZNF37A CCDC122 TEX9 MIPOL1 CCDC144A FSIP2 ODF2L ADAMTSL3 L2HGDH CCDC144BP MYORG
SCART1 MYLK3 INO80C VPS13B TOGARAM2 ERVW-1 KPNA5 B4GALNT2 ZNF37BP KCNB1 XRCC2 TTC7B CYP3A5 ATXN3 GADL1 EFHC1 ORC4 CYSLTR1 FTO CYB5R4 SPTLC3 UNC80 SULT1B1 SMG1 POTEC
SPATA6L XAF1 C4BPB RP11-455G16.1 FCRL5 MCF2L2 RP11-124L9.2 TTC34 TRAPPC3L TCTN1 PGM5P2 ZNF445 PUS7L ASTN2 AL023806.1 NXNL2 GBP4 WTIP ACOT11 CCDC169 APOL4 C12orf76 TMEM182 ZNF280D SHPRH
BLOC1S6 MPV17L ZNF562 MAB21L3 RPS6KA5 MDM4 CFAP54 TPTEP1 CYP46A1 DELEC1 NEDD4 EYS ZSCAN30 MORC4 GOLGA2P5 KCNV1 POLR1HASP HTN1 SMAD2 STK33 TMEM212 ARHGAP15 SLFN12L NAIP RP11-47I22.4
CCDC30 ZNF736 ELMO1 ZNF480 ZNF519 AC008072.1 SRD5A1 SOD2 SLC35E3 SMG1P1 TBC1D8B ZNF26 ZBTB37 DNAJC10 RP11-749H20.3 ANKRD36BP2 BAZ2B ABCA9 HTRA4 AGO3 ZNF506 NKTR IGFL4 REXO1L1P KATNAL2
ACSM2A ASB4 DMAC2L STARD9 SCAND2P EPB41L4A CSMD3 LINC02898 GALR1 RP11-536C10.3 UGT8 TPRXL C4orf36 PEX26 ZNF431 ARID1B NOTCH2NLA KMT2C AC024560.3 CMSS1 RBM33 TMC2 GPR137C LDHAL6CP ZDHHC15
POU5F2 AP002962.1 TET2 STARD8 THADA FRYL NPIPB4 RABGAP1L POLR2J3 MGAT4C SPINK9 MAPKAPK5 WASH5P SMG1P3 ARHGEF9 CTD-2554C21.2 ACSF3 TSHZ2 CHST12 AP000769.1 HNRNPA1P54 SKINT1L ANKRD20A19P TAF1 ENOSF1
TBCK CCDC90B FER BX004987.1 HLA-L EFCAB6 RP11-15J10.8 OLA1P3 MON2 BIRC6 CDKL5 AKAP13 RNF125 CHD2 DYNAP RP11-153M7.3 ATAD2B TBC1D32 UBN2 TESPA1 BRWD1 RP11-848G14.5 UGGT2 SLC60A2 HECTD4
ZNF621 KMT2A KCNE4 SSTR2 SLC2A5 KLF8 SSH2 EPPIN ZNF780A RP11-289A15.1 PPIP5K2 VNN3P ZC3H6 CASP8 PARP8 FNBP4 ADGRE2 TUT4 BTAF1 CTD-2311M21.2 EFCAB3 GRAMD4P3 BOD1L1 RBM39 ZNF264
DNTTIP2 SERPINA10 PFN1P2 RDH16 NEGR1 NFAT5 PEAK1 CSTPP1 ZNF587 OR11A1 OR8B3 ALG11 LHFPL5 TFPI ACSM2B SCD5 RP11-1023L17.1 TEX35 HERC2P9 MBD5 GOSR1 CLK3 SFXN2 YAF2 VPS13C
CNKSR3 RP11-728D14.6 CIITA CEP43 B3GAT1 CECR7 CLASP2 PLEKHM1P1 CARINH LRRC37A2 CAPS2 TMEM45A ADH4 MYCBP2 MCTP2 RP11-484L7.2 GSTO2 KIR3DX1 RSRP1 IKZF3 PLD1 SLC35A3 HINFP ACTR3B GLIPR1L2

Transcription factor: NFX1 (nuclear transcription factor, X-box binding 1)
